Organism: Homo sapiens
Source: Probes & Drugs

Targets (8):
- KDM4E (lysine demethylase 4E): biochemical pActivity 5.65
- RORC (RAR related orphan receptor C): biochemical pActivity 4.55
- FFP: biochemical pActivity 4.35
- FBXO3 (F-box protein 3): biochemical pActivity 4.85
- GAA (alpha glucosidase): biochemical pActivity 5.1
- PHKA2 (phosphorylase kinase regulatory subunit alpha 2): biochemical pActivity 4.5
- MAPT (microtubule associated protein tau): biochemical pActivity 4.62
- TGR: biochemical pActivity 5.5

Compound: PD232975
